circular trunk visceral muscle primordium
Drosophila melanogaster, FlyBase phenotype annotations (phenotypic class, or the anatomical structure affected)

Primordium of the circular visceral muscle of the trunk. Becomes distinct from the rest of the trunk mesoderm by stage 11 when two distinct layers of trunk mesoderm are apparent, the inner of which is the circular visceral muscle primordium. By stage 12, these cells form a palisade consisting of a dorsal row and a ventral row of tightly packed cells. These cells adhere to the anterior and posterior midgut rudiments as they extend. During dorsal closure they spread out to encircle the midgut.

Identifier: FBbt:00017015
Synonyms: circular visceral muscle precursor; P1 ViMus; trunk visceral mesoderm; TVM
Parent terms: is a developing embryonic structure; is a trunk visceral muscle primordium; part of late extended germ band embryo; part of dorsal closure embryo

Genes whose perturbation gives this phenotype (8):
- bin (biniou): bin<R22> PMID:16171793; bin<R22> PMID:11691840; bin<91Fa> PMID:16171793
- jeb (jelly belly): jeb<weli> PMID:19463947; jeb<-c1> PMID:16171793; jeb<k05644> PMID:16171793
- jhu2388: jhu2388<jhu2388>
- mbc (myoblast city): mbc<C1> PMID:11546749
- mys (myospheroid): mys<11> (maternal effect) PMID:15469969
- Rho1 (Rho1): Rho1<1B> PMID:18585373
- sns (sticks and stones): sns<ZF1.4> PMID:11546749
- tin (tinman): tin<346> PMID:16171793; tin<45> PMID:16171793
